heterotetrameric polyprenyl diphosphate synthase complex
Aspergillus nidulans FGSC A4, Gene Ontology annotations

A heterotetrameric complex located in the mitochondrial inner membrane that possesses polyprenyl diphosphate synthase activity involved in the synthesis of the isoprenoid chain of ubiquinone whose length varies between organisms. In S. pombe it is a heterotetramer of Dlp1 and Dps1.

Identifier: GO:0032478
Parent terms: is a polyprenyl diphosphate synthase complex; is a inner mitochondrial membrane protein complex
Aspect: cellular component
Evidence codes: IEA electronic annotation

Genes annotated directly (1):
- ANIA_10340 (trans-hexaprenyltranstransferase): part of, IEA
